Organism: Homo sapiens
Source: Enrichr library PhenGenI Association 2021
Set type: genes mapped to variants associated with a trait
Resource: https://www.ncbi.nlm.nih.gov/gap/phegeni

Genes (55):
MIR548G, LINC00113, BBX, LINC00607, TLL1, GRM7, ABCA13, MAGI3, SOCS5P5, MTF2, FOXN3, CMKLR1, SEC23IP, MRPL45P1, PA2G4P5, ADH1C, PABPC1, DST, FAM124A, SCARA3, SNORA66, PKIA, LINC01163, THNSL2, MGMT,
PTPRD, SLC14A2, TMEM64, RPL31P26, IPMK, VIPR1, SNX31, LINC00917, MIR3622B, HIGD1AP18, EEF1A1P14, IDH2, ZC3H13, FICD, RCC2P7, NCAPH2, MRPS35P3, LINC01014, LINC01179, LOC401312, CSMD1, LINC00314, SETD5, LINC00635, SIAH3,
CDRT15P3, KCNT2, VN1R19P, IL6, ANO2

Gene set: Clusterin
